# GO0005092 gdp dissociation inhibitor activity

Organism: Homo sapiens
Source: miEAA, miRWalk GO mature

microRNAs (9):
- hsa-miR-222-3p
- hsa-miR-26b-5p
- hsa-miR-615-3p
- hsa-miR-192-5p
- hsa-miR-24-3p
- hsa-miR-34a-5p
- hsa-miR-128-3p
- hsa-miR-215-5p
- hsa-miR-373-3p
